Organism: Homo sapiens
Source: Harmonizome dataset HMDB Metabolites of Enzymes
Set type: metabolite
Association: protein-metabolite associations by manual literature curation
Measurement: association by literature curation

Genes (34):
- APOA1 (apolipoprotein A1)
- APOA4 (apolipoprotein A4)
- APOA5 (apolipoprotein A5)
- APOB (apolipoprotein B)
- APOC3 (apolipoprotein C3)
- APOE (apolipoprotein E)
- CD36 (CD36 molecule (CD36 blood group))
- CEL (carboxyl ester lipase)
- CES1 (carboxylesterase 1)
- CETP (cholesteryl ester transfer protein)
- CPT1A (carnitine palmitoyltransferase 1A)
- CPT1B (carnitine palmitoyltransferase 1B)
- CPT2 (carnitine palmitoyltransferase 2)
- DGAT1 (diacylglycerol O-acyltransferase 1)
- DGAT2 (diacylglycerol O-acyltransferase 2)
- LIPA (lipase A, lysosomal acid type)
- LIPC (lipase C, hepatic type)
- LIPE (lipase E, hormone sensitive type)
- LIPF (lipase F, gastric type)
- LIPG (lipase G, endothelial type)
- LPL (lipoprotein lipase)
- MGLL (monoglyceride lipase)
- MOGAT1 (monoacylglycerol O-acyltransferase 1)
- MOGAT2 (monoacylglycerol O-acyltransferase 2)
- MOGAT3 (monoacylglycerol O-acyltransferase 3)
- MTTP (microsomal triglyceride transfer protein)
- P4HB (prolyl 4-hydroxylase subunit beta)
- PLB1 (phospholipase B1)
- PNLIP (pancreatic lipase)
- PNLIPRP1 (pancreatic lipase related protein 1)
- PNLIPRP2 (pancreatic lipase related protein 2 (gene/pseudogene))
- PNPLA3 (patatin like domain 3, 1-acylglycerol-3-phosphate O-acyltransferase)
- PNPLA4 (patatin like domain 4, phospholipase and triacylglycerol lipase)
- SLC27A1 (solute carrier family 27 member 1)

Gene set: TG(24:1(15Z)/22:1(13Z)/22:2(13Z,16Z))
Link: http://www.hmdb.ca/metabolites/HMDB52131
